Set: PMC8106678-41419 2021 3739 MOESM5 ESM.xlsx-down shFTO Vs Control-Unnamed 8
Species: Homo sapiens
Database: Enrichr library Rummagene signatures
Study: PMC8106678
Set type: gene sets mined from supplementary tables of open-access papers
Resource: https://rummagene.com/

Labelled down (310):
PID1 ATP8B4 NDUFS7 PCDHB12 HIGD1A ADCY5 MASP1 ZNF839 ZNF423 SYNE1 CRTAP PENK NR2F1 SVIP PRDM11 FAM107A STAT5A STEAP4 C7 SERPINF1 SFRP1 KLF2 TMEM100 CKB ANGPTL2
PKD1 FBLN1 TNFRSF10A PODN MYH11 PIK3R1 LRRFIP1 GMPPA ARID5A FAM120B COL7A1 POLR2M INKA1 TAF13 PDSS1 PDGFRA GDF7 POP4 NPR3 VWA5A ISL1 CCDC136 CDK6 ANTXR2 LMOD1
NDN DNAJA1 PDE11A FSTL1 CCND2 PRMT5 RORC ARSI LPAR3 MYLK ITIH5 PCDHGC3 ERCC1 CHGB ADGRA2 RNASE11 SSPN DDI2 ITPRIP PTN RLN2 LRP1 SAA2 CAVIN2 KRT14
OLFM4 RAB3B SYTL1 RANBP3L MERTK SLIT2 VSTM4 RTL8A VWF ADGRG2 HEPH USP36 PIAS3 TMEM204 TXNDC16 PLEKHM1 LRP5 HES7 GNAI1 FGF7 RABGAP1L CSRP2 CD93 MXRA7 SMIM14
DCN MMP2 WFDC10B CAVIN1 POLR3E MFAP4 FLYWCH1 HYLS1 OST4 PCDH18 C1QTNF1 NES WFDC10A ELF1 KLK11 PDGFRB RPS6KA2 PCDHB16 KNL1 GPC3 RTL8B FCGBP HDAC9 PLAC9 TMEM158
GFRA1 ITM2A LRRC26 EDNRA TRIM41 MAOB KIF1A PEAR1 DPT TNFRSF10D MSMB FLNC LUM ITPR1 ABCD1 DEPP1 RTL8C SAA1 PKP1 TESK2 ANG ZNF385B BMAL1 PGM5 HES1
A2M SERPING1 THSD4 TNFRSF10B SRD5A2 CNN1 KLF13 RLN1 RFPL4AL1 LTBP4 SUB1 KLK1 HOXD3 RPL27 TULP1 ZC3H13 CDC42EP5 EBF1 SPARCL1 SOCS2 RFPL2 RFPL1 TBC1D8 ARHGEF26 PARM1
CRISPLD2 ELMO3 SPART P2RY14 P2RY12 APCDD1 PCDH10 MRC1 PCDHB11 RFLNB ARMCX1 TUBB6 TSC22D3 LSS LCP1 CX3CL1 PIGV CSRP1 GLCCI1 EPRS1 KRT5 TNFRSF10C HOXD13 MAF TIMP3
PPIL1 DCHS1 LIN7C ATP1A2 RILP TPSB2 ADRA1A TCF21 SNURF PLEKHM2 ITGA3 GAS1 ZDHHC1 NEFH PHC2 ZEB2 TPSAB1 KRT13 SNAI2 KCND3 ANXA6 TNC ZCCHC24 MCOLN1 SPOCK3
APOD ALDH3A2 TRAC FXYD6 TRA EZH1 NELL2 LTF TBX3 GLYCTK SLC49A4 LONRF2 TNS1 ATAD5 RBPMS2 RTL1 CPA3 HELLS SNRPN CGNL1 CD163 GIPR CTC1 YTHDF3 HOXB2
EFS EGFLAM HSPB6 IGFBP5 CALD1 PTGDS TNXB HOXD11 GPR12 EGFL7 TNXA NDNF ALDH1A3 TRIM13 SCN7A CCDC80 HSPA12A F3 DDR2 IGF1 SGK1 NFIC KLHL21 CSGALNACT1 RFPL4A
NRARP FBLN5 RFPL3 DIXDC1 HOXA13 S1PR1 VGLL3 KRT15 EPHA7 NCOA4 HPS1 SERPINA3 RND3 PDS5A CPED1 IGFBP6 BACE2 BLMH UBE2I TGFB3 BMP5 FAT4 NDE1 ACTG2 UNC5C
FXYD6P3 RANBP2 NFIA PRELP METTL24 ACTA2 STARD8 ZBTB20 IL1R1 EPHA3
